Estrogens in Prolactin Production
Homo sapiens, Enrichr library Elsevier Pathway Collection

Set type: genes taking part in a curated pathway
Resource: http://www.transgene.ru/disease-pathways/

Genes (14):
- CREB1 (cAMP responsive element binding protein 1)
- DRD2 (dopamine receptor D2)
- ESR1 (estrogen receptor 1)
- ESR2 (estrogen receptor 2)
- FAS (Fas cell surface death receptor)
- FASLG (Fas ligand)
- FGF2 (fibroblast growth factor 2)
- GNAI3 (G protein subunit alpha i3)
- GNAS (GNAS complex locus)
- POU1F1 (POU class 1 homeobox 1)
- PREB (prolactin regulatory element binding)
- PRL (prolactin)
- TGFB1 (transforming growth factor beta 1)
- TGFB3 (transforming growth factor beta 3)
